# positive regulation of leukocyte degranulation

Organism: Homo sapiens
Source: Harmonizome dataset GO Biological Process Annotations 2015
Set type: biological process

Any process that activates or increases the frequency, rate or extent of leukocyte degranulation. (Gene Ontology, GO_0043302)

Genes (17):
- ADORA2B (adenosine A2b receptor)
- ADORA3 (adenosine A3 receptor)
- AP1G1 (adaptor related protein complex 1 subunit gamma 1)
- CRHR1 (corticotropin releasing hormone receptor 1)
- F2RL1 (F2R like trypsin receptor 1)
- FCER1A (Fc epsilon receptor Ia)
- FCER1G (Fc epsilon receptor Ig)
- FGR (FGR proto-oncogene, Src family tyrosine kinase)
- GAB2 (GRB2 associated binding protein 2)
- IL13 (interleukin 13)
- LAMP1 (lysosome associated membrane protein 1)
- MS4A2 (membrane spanning 4-domains A2)
- SNX4 (sorting nexin 4)
- STX4 (syntaxin 4)
- SYK (spleen associated tyrosine kinase)
- VAMP7 (vesicle associated membrane protein 7)
- VAMP8 (vesicle associated membrane protein 8)

Link: http://amigo.geneontology.org/amigo/term/GO:0043302
